# myosin binding

Organism: Homo sapiens
Source: miEAA, miRPathDB GO Molecular function mature

microRNAs (3):
- hsa-miR-155-5p
- hsa-miR-3116
- hsa-miR-4520-3p
